Organism: Macaca mulatta
Source: Gene Ontology annotations
Aspect: biological process
Evidence codes: IEA electronic annotation

Genes annotated directly (1):
- SPINK5 (serine peptidase inhibitor Kazal type 5): involved in, IEA

GO term: negative regulation of antibacterial peptide biosynthetic process
Any process that stops, prevents, or reduces the frequency, rate, or extent of antibacterial peptide biosynthesis.
Identifier: GO:0002809
Synonyms: down regulation of antibacterial peptide biosynthetic process; down-regulation of antibacterial peptide biosynthetic process; downregulation of antibacterial peptide biosynthetic process
Parent terms: is a negative regulation of antibacterial peptide production; is a negative regulation of antimicrobial peptide biosynthetic process; is a regulation of antibacterial peptide biosynthetic process
Regulates: negatively regulates antibacterial peptide biosynthetic process
